Organism: Aspergillus nidulans FGSC A4
Source: Gene Ontology annotations
Aspect: biological process
Evidence codes: IBA biological aspect of ancestor; IEA electronic annotation; ISS sequence or structural similarity

Genes annotated directly (5):
- ANIA_02278 (putative RSC complex subunit (Sth1)): involved in, IEA
- ANIA_03926 (WD40 repeat domain-containing protein): involved in, IBA
- ANIA_10191 (chromatin segregase YTA7): involved in, IBA
- gcnE (histone acetyltransferase GCN5): involved in, IEA
- swr1 (protein swr1): involved in, ISS

GO term: transcription initiation-coupled chromatin remodeling
An epigenetic mechanism of regulation of gene expression that involves chromatin remodeling to capacitate gene expression by either modifying the chromatin fiber, the nucleosomal histones, or the DNA.
Identifier: GO:0045815
Synonyms: chromatin-mediated maintenance of transcription; epigenetic maintenance of chromatin in transcription-competent conformation; maintenance of chromatin in transcription-competent conformation; transciptional initiation-coupled chromatin remodeling; transcription initiation coupled chromatin remodeling; transcription initiation coupled chromatin remodelling
Parent terms: is a positive regulation of gene expression, epigenetic; part of transcription initiation at RNA polymerase II promoter
